# METHANTHELINE

Organism: Homo sapiens
Source: Probes & Drugs

Targets (9):
- KMT2A (lysine methyltransferase 2A): biochemical pActivity 4.25
- CYP2D6 (cytochrome P450 family 2 subfamily D member 6 (gene/pseudogene)): biochemical pActivity 5.4
- CHRM5 (cholinergic receptor muscarinic 5): antagonist
- HRH2 (histamine receptor H2): antagonist; drug target
- CHRM2 (cholinergic receptor muscarinic 2): biochemical pActivity 7.9
- CHRM1 (cholinergic receptor muscarinic 1): antagonist; cellular pActivity 7.54
- CYP1A2 (cytochrome P450 family 1 subfamily A member 2): biochemical pActivity 5.0
- KCNH2 (potassium voltage-gated channel subfamily H member 2): biochemical pActivity 4.96
- LMNA (lamin A/C): biochemical pActivity 5.4
